spondyloepimetaphyseal dysplasia, Genevieve-type
Xenopus tropicalis, Alliance of Genome Resources disease annotations

A spondyloepimetaphyseal dysplasia that is characterized by infantile-onset severe developmental delay and skeletal dysplasia, including short stature, premature carpal ossification, platyspondyly, longitudinal metaphyseal striations, and small epiphyses and has material basis in homozygous or compound heterozygous mutation in the NANS gene on chromosome 9q22.

Identifier: DOID:0080576
Synonyms: NANS deficiency; SEMDG; SEMD, Genevieve type
Parent terms: is a autosomal recessive disease; is a spondyloepimetaphyseal dysplasia; is a intellectual disability; is a microcephaly; is a Hirsutism; is a Ataxia
Evidence codes: IEA electronic annotation

Associated genes (1):
- nans (N-acetylneuraminate synthase): implicated via orthology, IEA based on NANS (Hsa)
